Gene list: Naive CD4+ T Cell Peripheral Blood Human
Species: Homo sapiens
Database: Enrichr library CellMarker 2024
Set type: marker genes of a cell type
Resource: http://bio-bigdata.hrbmu.edu.cn/CellMarker/

Genes (37):
- ACTN1 (actinin alpha 1)
- CCR7 (C-C motif chemokine receptor 7)
- CD27 (CD27 molecule)
- CD28 (CD28 molecule)
- CD3D (CD3 delta subunit of T-cell receptor complex)
- CD3E (CD3 epsilon subunit of T-cell receptor complex)
- CD4 (CD4 molecule)
- CD55 (CD55 molecule (Cromer blood group))
- EEF1B2 (eukaryotic translation elongation factor 1 beta 2)
- EIF3L (eukaryotic translation initiation factor 3 subunit L)
- FAM117B (family with sequence similarity 117 member B)
- FHIT (fragile histidine triad diadenosine triphosphatase)
- GIMAP5 (GTPase, IMAP family member 5)
- GIMAP8 (GTPase, IMAP family member 8)
- GPR183 (G protein-coupled receptor 183)
- IL7R (interleukin 7 receptor)
- LDLRAP1 (low density lipoprotein receptor adaptor protein 1)
- LEF1 (lymphoid enhancer binding factor 1)
- LRRN3 (leucine rich repeat neuronal 3)
- MYC (MYC proto-oncogene, bHLH transcription factor)
- NELL2 (neural EGFL like 2)
- NOSIP (nitric oxide synthase interacting protein)
- PRKCA (protein kinase C alpha)
- RPS5 (ribosomal protein S5)
- RSL1D1 (ribosomal L1 domain containing 1)
- SATB1 (SATB homeobox 1)
- SELL (selectin L)
- SERINC5 (serine incorporator 5)
- SLC40A1 (solute carrier family 40 member 1)
- SVIL (supervillin)
- TCF7 (transcription factor 7)
- TESPA1 (thymocyte expressed, positive selection associated 1)
- TIRAP (TIR domain containing adaptor protein)
- TMEM204 (transmembrane protein 204)
- TRABD2A (TraB domain containing 2A)
- TSHZ2 (teashirt zinc finger homeobox 2)
- TXK (TXK tyrosine kinase)
